# vesicle fusion (GO:0006906)

Organism: Caenorhabditis elegans
Source: WormEnrichr library GO Biological Process AutoRIF Predicted zscore
Set type: genes predicted for the term from their co-expression with genes already linked to it

Genes (200):
rpy-1, syd-1, cdka-1, trp-2, zfh-2, nrx-1, dgk-5, max-1, tag-180, jph-1, dyn-1, jip-1, dop-5, slo-1, unc-7, pkc-1, tom-1, gar-2, twk-2, cla-1, qui-1, T04C9.1, eat-4, lad-2, T12A7.2,
sul-2, egl-10, F10E7.9, lfi-1, cah-6, F54G2.1, F21D12.3, ubc-21, tyra-3, mgl-3, unc-103, lin-14, unc-9, plc-1, lim-9, acy-2, sol-1, pde-4, W05H12.1, inx-1, sad-1, unc-80, marc-5, glc-3, sipa-1,
rpm-1, C26D10.6, Y43F8C.3, nep-21, unc-77, ceh-24, unc-43, unc-18, ubc-17, npr-3, unc-31, tpa-1, mpz-1, gbb-1, daf-37, tbc-8, unc-73, glb-25, arcp-1, tba-5, clip-1, pll-1, ZC581.9, glt-4, cpna-5,
ccb-1, clh-2, gpa-7, unc-16, F54C9.7, ilcr-1, prhg-1, npr-2, kin-1, kin-2, glr-5, VM106R.1, tax-6, ZK265.7, olrn-1, unc-79, hif-1, F32B5.7, tbc-16, grk-2, klp-4, unc-58, plx-2, dgk-3, cest-19,
ptl-1, gar-1, ida-1, dmsr-8, nca-2, nssp-70, unc-104, K05F1.6, nhr-157, camt-1, unc-13, DH11.5, frm-8, daf-5, kcc-2, nhr-1, T28D6.5, nrsn-1, gbb-2, amt-3, nep-26, kcnl-1, unc-2, unc-53, cmk-1,
flp-1, rimb-1, mfsd-6, dkf-2, ckr-2, F28E10.1, unc-17, rhgf-1, C03H5.6, egl-19, npr-7, R10F2.5, shl-1, lgc-46, lgc-56, lgc-39, mgl-2, mig-39, trk-1, dgk-1, twk-39, dop-2, seb-3, unc-36, mca-3,
T28D6.4, rbf-1, pitp-1, egl-21, ZK721.3, fmil-1, jnk-1, lev-10, unc-1, kvs-3, gfrl-1, hda-4, rgs-6, egl-8, cfi-1, abts-3, aex-3, npr-10, pde-3, B0198.3, unc-64, Y54G2A.26, F19C6.3, pghm-1, H11E01.3,
nhr-6, nep-11, mec-1, pde-1, ncx-4, syg-1, unc-14, Y64G10A.7, egl-2, ptp-3, unc-10, lec-3, gpcp-1, madd-4, frm-3, gnrr-4, bug-1, lge-1, pdfr-1, unc-41, cha-1, C29H12.6, H10E21.5, cab-1, rab-3
